histone methylation (GO:0016571)
Mus musculus, miEAA, GO Annotations indirect mature

microRNAs (16):
mmu-miR-132-3p, mmu-miR-136-5p, mmu-miR-149-5p, mmu-miR-181a-5p, mmu-miR-1b-5p, mmu-miR-22-3p, mmu-miR-223-3p, mmu-miR-30e-5p, mmu-miR-323-3p, mmu-miR-324-3p, mmu-miR-329-3p, mmu-miR-362-3p, mmu-miR-362-5p, mmu-miR-669f-3p, mmu-miR-760-5p, mmu-miR-7b-5p
